# GTF2I (general transcription factor IIi)

Organism: Homo sapiens
Source: TFLink, small-scale evidence

Targets (3):
- DNAAF4 (dynein axonemal assembly factor 4): inferred by curator [TRRUST]; PMID 29087512, 18445785
- HSPA5 (heat shock protein family A (Hsp70) member 5): inferred by curator [TRRUST]; PMID 19097122, 29087512, 21503958
- SIRT1 (sirtuin 1): inferred by curator [TRRUST]; PMID 29087512, 21407215
